Organism: Homo sapiens
Source: Enrichr library Rare Diseases AutoRIF ARCHS4 Predictions
Set type: genes associated with a disease
Resource: https://amp.pharm.mssm.edu/geneshot/

Genes (200):
GRN, GRAMD1A, PTPN1, MAN2B1, WAS, RIN3, RNF19B, SLC43A2, ADORA2A, TMEM127, PFKFB3, ACSL1, GPR84, DHX58, ABCD1, NINJ1, IRF5, TNFRSF14, STAT6, AP5B1, FCGRT, STX11, TYMP, CD4, LYN,
C3AR1, SLC15A3, TYROBP, GNAI2, PPM1M, ARAP1, ISG20, LILRA6, CD68, ZC3H12A, OAS1, LILRB4, PIM3, CCRL2, IL10RA, GBP2, PML, IL15RA, LCP2, TOM1, SHFL, SECTM1, NFKB1, SIRPA, LAPTM5,
TLR2, IRAK2, RSAD2, CMPK2, CSK, NCF1, NCF2, CHMP4B, ARHGAP30, NOD2, TNIP1, CCR1, STK40, RELB, MYD88, IL1RN, LGALS9, MX2, MYO9B, LILRB2, STXBP2, PRKCD, LACTB, MOB3C, ISY1-RAB43,
TRAF1, ELL, PLEKHO1, CTSZ, LILRB1, HLA-B, FMNL1, IFIT3, TRIM25, NFKB2, TCIRG1, DTX3L, ADAM8, MSC, ELF4, IFIH1, CTSS, LILRB3, THEMIS2, IFI30, OSCAR, TNFAIP2, CCR5, NUCB1, FURIN,
LCP1, FGR, EHD1, IRF7, APOL3, CYTH1, RIPK1, TAP1, PPP1R18, PIK3R5, ICAM1, RAPGEF1, LSP1, HCLS1, MMP19, CYBA, SBNO2, GPSM3, MAP2K3, CAPZB, TMBIM1, CD274, EMILIN2, IL6R, SPI1,
ZNFX1, PSAP, OASL, SLC2A6, CD40, ADA2, ARHGAP27, PIK3AP1, TNFRSF1B, LAP3, PILRA, SPHK1, GPR132, HCK, CEBPB, UNC93B1, SMAP2, RAB35, NFKBIE, RHOG, PLEKHO2, NPL, NCF1C, HELZ2, BCL3,
PLAUR, ADGRE2, NCF1B, OAS2, MYO1G, PTPN6, ANXA11, HLA-A, CD53, MAPKAPK2, GRINA, TICAM1, SOCS3, IFIT2, HLA-E, NADK, VASP, IL27, SIGLEC1, AOAH, RPS6KA1, APOBR, SIGLEC9, SLAMF7, TLR8,
MGAT1, AMPD3, LITAF, CYTH4, IFNGR2, GMIP, EPSTI1, SQOR, PARP12, FCER1G, EHBP1L1, OGFR, AQP9, IRF1, ITGAX, SOCS1, EFHD2, ARRB2, RASSF5, PARP10, SH3BP1, PARP14, IFI35, TGFB1, C5AR1

Set: Spotted fever
